Organism: Homo sapiens
Source: Harmonizome dataset HMDB Metabolites of Enzymes
Set type: metabolite
Association: protein-metabolite associations by manual literature curation
Measurement: association by literature curation

Genes (77):
CHKA, LCAT, PITPNM3, PLA2G6, LPCAT2, PLA2G1B, PLA2G4C, PLA2G15, PITPNM1, ATP11B, ATP8B1, LRAT, PLA2G4A, APOA5, PITPNM2, CHPT1, ATP10D, MOGAT2, PLD3, PLD4, PLSCR3, PLCD3, PLTP, PCYT1B, PLA2G2C,
PCYT1A, PLD6, PLA2G4F, PLA2G3, PLSCR5, PLSCR2, PLA2G2E, PLA2G12A, PLD2, CLC, LPCAT3, ATP8B3, PITPNB, ABCB4, PNPLA6, PITPNA, ARFGAP1, ATP8A1, CEPT1, ATP9A, PLA2G4E, PLSCR4, ATP8B2, PEBP1, PLA2G2D,
PLB1, SCGB1A1, PLA2G2F, ATP8B4, PLA2G5, PLA2G12B, BDH1, LYPLA2, ATP10A, LYPLA1, PLA2G4D, PLSCR1, ATP10B, ATP8A2, PTDSS1, ATP11A, PEBP4, PLD1, LPCAT1, PLA2G4B, PEMT, SGMS2, PCTP, ATP11C, SGMS1,
PLA2G2A, PLA2G10

Gene set: PC(20:2(11Z,14Z)/18:1(11Z))
Link: http://www.hmdb.ca/metabolites/HMDB08334
